V2R.p
Caenorhabditis elegans, Alliance of Genome Resources curated wild-type expression

post-embryonic cell of pedigree V2R.p

Identifier: WBbt:0007411
Parent terms: is a post-embryonic cell

Genes expressed here (3):
- egl-18 (Putative transcription factor egl-18): (L3 larva Ce, RNA in situ) PMID:29108019
- mcm-4 (DNA replication licensing factor mcm-4): (Nematoda Life Stage, immunohistochemistry) PMID:21146520
- elt-1 (GATA-type domain-containing protein;Transcription factor elt-1): (L2 larva Ce, RNA in situ) PMID:29108019
